Organism: Homo sapiens
Source: DSigDB
Evidence: PubChem bioassay activity

Targets (3):
- HSPB1 (heat shock protein family B (small) member 1): Ratio Potency (uM) 57.0904 uM
- ESR1 (estrogen receptor 1): Potency 10.5909 uM; Potency 12.1972 uM; Ratio Potency (uM) 47.1342 uM; Potency 54.941 uM
- PPARG (peroxisome proliferator activated receptor gamma): Potency 43.6412 uM

Compound: Benzyl 4-hydroxybenzoate
